Gene list: Blau syndrome
Species: Homo sapiens
Database: Enrichr library Rare Diseases AutoRIF ARCHS4 Predictions
Set type: genes associated with a disease
Resource: https://amp.pharm.mssm.edu/geneshot/

Genes (200):
ABTB1, ACSL1, ADA2, ADAM8, ADCY7, ADGRE2, ADGRE5, AKNA, ALOX5, AMPD3, AOAH, AP5B1, APBB1IP, APOBR, AQP9, ARAP1, ARHGAP25, ARHGAP27, ARHGAP30, ARHGAP4, ARHGAP45, ARRB2, BCL3, C5AR1, CCR1,
CCR5, CD300LB, CD4, CD53, CDC42SE1, CFP, CHST15, CLEC4E, CLEC7A, CORO1A, COTL1, CSF2RB, CTSS, CYBA, CYBB, CYTH1, CYTH4, DDX60L, DHX58, DOCK2, DOK3, DPEP2, EFHD2, EHBP1L1, EHD1,
ELF4, EMILIN2, EVI2B, FCER1G, FCGR2C, FCGRT, FCN1, FGL2, FGR, FMNL1, FPR1, FPR2, GBP2, GLIPR2, GLT1D1, GMIP, GNAI2, GPSM3, GRK2, GRN, HCK, HCLS1, HK3, HLA-A, HLA-B,
HLA-E, HRH2, IFI30, IFNGR2, IL10RA, IL17RA, IL6R, IRF1, IRF5, ITGAM, ITGAX, LAPTM5, LCP1, LCP2, LGALS9, LILRA1, LILRA2, LILRA5, LILRA6, LILRB1, LILRB2, LILRB3, LILRB4, LITAF, LRRC25,
LSP1, LYN, MAN2B1, MGAT1, MNDA, MOB3A, MPEG1, MX2, MYD88, MYO1F, MYO1G, MYO9B, NADK, NBEAL2, NCF1, NCF1B, NCF1C, NCF2, NCF4, NCKAP1L, NFAM1, NFKB2, NINJ1, NLRC4, NLRC5,
NOD2, NPL, OGFR, OSCAR, P2RY13, PARVG, PIK3AP1, PIK3CD, PIK3R5, PILRA, PLBD1, PLCB2, PLEKHO1, PLEKHO2, PPM1M, PPP1R18, PRKCD, PSAP, PTAFR, PTPN6, RASGRP4, RASSF2, RASSF5, RELT, RHOG,
RIN3, RNF149, RNF19B, RPS6KA1, SAMHD1, SBNO2, SECTM1, SELPLG, SH3BP1, SHKBP1, SIGLEC1, SIGLEC14, SIGLEC5, SIGLEC9, SIRPA, SIRPB1, SIRPB2, SLC11A1, SLC15A3, SLC43A2, SMAP2, SPI1, SQOR, STAT6, STX11,
STXBP2, TAP1, TBXAS1, TCIRG1, TGFB1, THEMIS2, TLR1, TLR2, TLR4, TLR8, TNFAIP2, TNFRSF14, TNFRSF1B, TNIP1, TRIM25, TYMP, TYROBP, UNC93B1, VASP, VAV1, VNN2, VSIR, WAS, WIPF1, ZDHHC18
